postsynaptic specialization assembly
Homo sapiens, SynGO expert annotations, shown on human orthologs

Identifier: GO:0098698
Parent terms: under synapse assembly
Child terms with annotated genes: regulation of postsynaptic specialization assembly (9); postsynaptic density assembly (26)

Genes annotated directly (7):
- CRKL (CRK like proto-oncogene, adaptor protein): (Intact tissue, Genetic transformation, Confocal) PMID 21041412
- DOCK7 (dedicator of cytokinesis 7): (Intact tissue, Genetic transformation, Confocal) PMID 21041412
- NTNG2 (netrin G2): (Cultured neurons, Non-neuronal tissue, Over-expression, Confocal) PMID 16980967
- CRK (CRK proto-oncogene, adaptor protein): (Intact tissue, Genetic transformation, Confocal) PMID 21041412
- NLGN1 (neuroligin 1): (Cultured neurons, Non-neuronal tissue, Over-expression, Confocal) PMID 15620359
- NLGN3 (neuroligin 3): (Cultured neurons, Antibody, Confocal) PMID 17897391
- NLGN2 (neuroligin 2): (Cultured neurons, Non-neuronal tissue, Over-expression, Confocal, Whole-cell patch clamp) PMID 15620359; (Intact tissue, Cultured neurons, Non-neuronal tissue, Genetic transformation, Over-expression, Antibody, Confocal, Whole-cell patch clamp, IP + WB/MSMS, Y2H) PMID 19755106

Further genes annotated to more specific terms (33):
ABL1 ARHGEF9 C1QL2 C1QL3 CASKIN1 CBLN1 CRIPT CSMD2 EEF1A1 EEF1A2 FGFR1 GAP43 GRID2 IL1RAP LATS1 LRFN1 LRFN4 LRRC4B LRRTM1 LRRTM2 NPTX1 NPTXR NRXN1 NRXN3 NTRK3
PRICKLE1 PRICKLE2 PTK2B PTPRD PTPRS SIPA1L1 SPTBN2 WNT5A
